Organism: Homo sapiens
Source: ChEA3, ARCHS4 co-expression library
Content: the 300 genes whose expression follows the factor's most closely across public RNA-seq samples

Co-expressed genes (300):
CARD11, IL4R, PTPN6, LAPTM5, KDM6B, ARID5A, ARHGAP45, LCP2, RASAL3, CD37, FERMT3, TGFB1, APBB1IP, CYTH1, RASSF5, RIN3, STAT6, WIPF1, CSK, ARHGEF1, NFKB2, IKZF1, ARHGAP4, HCLS1, PIM3,
RASA3, TNFRSF1B, INPP5D, RELB, GMIP, LIMD2, CYTH4, TMC8, TMC6, RAPGEF1, PARVG, PLEKHO1, SYK, NFKBID, NR4A3, CRTC2, RASGRP2, SH3TC1, HLA-E, ARHGAP30, GPSM3, AKNA, STK10, RAC2, STAT5A,
FMNL1, CD83, CD84, CD53, SIPA1, FCMR, IL10RA, CYBA, CD4, FAM78A, CARMIL2, PGGHG, RNASET2, MYO9B, ACAP1, CCDC88B, PDCD1, FMNL3, TNFRSF14, TCF7, MYO1G, RHOG, EGR2, RCSD1, MAP4K1,
CD74, HLA-A, REL, KLHL6, CORO7, FBRS, TRAF1, CSRNP1, PRKCD, CORO1A, PIK3CD, SASH3, MAP2K3, MAN2B1, IL16, BCL2, CD7, SMAP2, DOCK8, SH2B3, TCIRG1, PPM1M, ADGRE5, PLCB2, TYK2,
CXCR5, CD6, LYN, DENND1C, MPP1, DOCK2, LGALS9, ZAP70, KLF2, RILPL2, STK40, PPP1R18, SLC11A1, TBC1D10C, ITGB2, CD79A, TRIB1, RHBDF2, GRK2, ETS1, CCDC69, PPP6R1, EGR3, TFEB, RGS10,
WAS, GBP2, TYROBP, RNF166, DUSP8P5, SEMA4D, CCND3, FLI1, NRROS, LSP1, STX11, STXBP2, DEF6, PSD4, MLLT6, CD86, RBM38, SH3BP1, GPX1, EHBP1L1, MFNG, PCED1B, FCER1G, ALOX5, DENND4B,
CCDC9, ITGAX, ARPC1B, MOB3A, BATF, ABHD17A, ARAP1, AP5B1, ATP2A3, TRABD, NOP53, DOK3, SBNO2, PER1, RPS6KA1, HDAC7, UNC13D, HLA-DRB1, LAT, PIK3R5, CXCL16, LPAR5, EHD1, ITPKB, GGTA1P,
SUN2, LCP1, TNIP1, BTK, ARHGAP25, MBNL1, SPI1, ARHGAP27, FHOD1, GRK6, ITGAL, EML3, HLA-DMA, STAT5B, IRF5, TICAM1, TWF2, MAP4K2, HLA-B, FAM53B, P2RY8, ICOSLG, BCL3, TYMP, NCK2,
C5AR1, NCKAP1L, RARA, ELF1, LRCH4, HLA-DQB1, PLK3, FGD3, CNPY3, BLK, ATP5MFP6, SF1, GNAI2, TBXAS1, TNFSF14, ARRB2, PACS1, UNC93B1, ZFP36, CD14, DBNL, PTPN18, ARRDC2, SHKBP1, LILRB1,
MSN, CAPZB, OLR1, UBA7, TNF, HDAC10, TAGAP, EVL, CD5, AP5Z1, CD22, NFKBIE, CD19, JUNB, PLEKHO2, FNBP1, CCDC88C, DPP7, PTK2B, ADPGK, ADCY7, R3HDM4, OAZ1, IL6R, ELF4,
FCGRT, AKAP13, EFHD2, PTPRC, HLA-DMB, VAV1, WDFY4, FCGR1A, C3AR1, PRKD2, PLEK, NCF4, THEMIS2, FCHO1, SLC2A5, C1QA, RUBCNL, ARHGDIB, DNM2, LILRB4, CIITA, SLA, CEBPB, PSTPIP1, PTPRCAP,
MS4A7, GPR42, GAK, TAP1, ZC3H12D, CSF1R, PTPRE, CD68, C1QC, PPP1R16B, RELT, CD3E, AIF1, DOCK10, TLN1, OGFR, CD40, PBXIP1, ZYX, MGAT1, FYB1, NCF1C, EVI2B, CLASRP, OSCAR

Transcription factor: NFATC1 (nuclear factor of activated T cells 1)
